GO term: neutrophil migration
Species: Bos taurus
Database: Gene Ontology annotations
Description: The movement of a neutrophil within or between different tissues and organs of the body.
Identifier: GO:1990266
Parent terms: is a granulocyte migration
Child terms with annotated genes: neutrophil chemotaxis (29); neutrophil extravasation (3)
Aspect: biological process
Evidence codes: IBA biological aspect of ancestor; IEA electronic annotation; ISS sequence or structural similarity

Genes annotated directly (6):
- JAGN1 (jagunal homolog 1): involved in, ISS; IEA
- IRAK4 (interleukin 1 receptor associated kinase 4): involved in, ISS; IEA
- UMOD (uromodulin): involved in, IEA; IBA
- EMP2 (epithelial membrane protein 2): involved in, ISS
- GP2 (glycoprotein 2): involved in, IBA
- WDR1 (WD repeat domain 1): involved in, IEA

Further genes annotated to more specific terms (31):
CCL27, CCL3, CXADR, CXCL10, CXCL11, CXCL13, CXCL2, CXCL3, CXCL5, CXCL8, CXCL9, CXCR1, DPEP1, EDN2, GRO1, ITGB2, JAML, LOC112442293, PECAM1, PF4, PIK3CA, PIKFYVE, PPBP, PPIA, PPIB,
PRTN3, S100A8, S100A9, SRP54, SYK, TREM1
